Organism: Homo sapiens
Source: Enrichr library Rare Diseases AutoRIF Gene Lists
Set type: genes associated with a disease
Resource: https://amp.pharm.mssm.edu/geneshot/

Genes (18):
COIL, C5, PAM, FGFR3, DDC, C2, MARCO, AGA, C6, SST, GDF3, TMCO1, CAST, C3, PAX1, GDF6, POLE, MEOX1

Gene set: Sprengel deformity
